Organism: Homo sapiens
Source: Enrichr library Azimuth 2023
Set type: marker genes of a cell type
Resource: https://azimuth.hubmapconsortium.org/

Genes (9):
- ARL15 (ARF like GTPase 15)
- EGFR (epidermal growth factor receptor)
- FBN2 (fibrillin 2)
- KANK1 (KN motif and ankyrin repeat domains 1)
- MBNL3 (muscleblind like splicing regulator 3)
- RHOBTB1 (Rho related BTB domain containing 1)
- RP11-30J20.1
- SVEP1 (sushi, von Willebrand factor type A, EGF and pentraxin domain containing 1)
- ZFAT (zinc finger and AT-hook domain containing)

Set: Fetal Development-L1-Syncytiotrophoblasts And Villous Cytotrophoblasts
